Abnormal Primitive Endoderm Morphology MP:0011183
Mus musculus, Enrichr library MGI Mammalian Phenotype Level 4 2024

Set type: genes associated with a phenotype
Resource: http://www.informatics.jax.org/

Genes (13):
Fgfr1 Ugdh Exosc2 Foxa2 Zc3h4 Taf5 Rbbp4 Gata6 Lamc1 Dab2 Kansl3 Sall4 Hnf1b
